Disease: Lymphangitis carcinomatosa
Species: Homo sapiens
Database: DisGeNET, all sources
UMLS: C0238258
Class: Neoplastic Process

Score below 0.1, mostly text-mined (7):
- EGFR (epidermal growth factor receptor)
- ALK (ALK receptor tyrosine kinase)
- CEACAM5 (CEA cell adhesion molecule 5)
- FECH (ferrochelatase)
- FOLH1 (folate hydrolase 1)
- ROS1 (ROS proto-oncogene 1, receptor tyrosine kinase)
- EPX (eosinophil peroxidase)
